Regulon: GRF9 binding targets
Species: Arabidopsis thaliana
Database: Plant Cistrome DAP-seq (O'Malley et al. 2016)
Family: GRF
GEO sample: GSM1925320
Assay: DAP-seq on PCR-amplified, unmethylated leaf genomic DNA
Peaks: 2374
Target rule: peak summit from 1,000 bp upstream to 200 bp downstream of the gene start

Genes with a peak near their start (417):
AAT, ABCA11, ABCI17, ACO1, ADR1-L3, AFB4, AGAL2, AGL17, AGP16, AIRP2, ANNAT8, APG1, APL3, APX5, AR791, ARFA1B, ASN3, AT1G03940, AT1G05780, AT1G05910, AT1G05960, AT1G06580, AT1G06790, AT1G07300, AT1G09390,
AT1G10900, AT1G11300, AT1G11925, AT1G13050, AT1G13510, AT1G15120, AT1G15885, AT1G16830, AT1G16916, AT1G20030, AT1G21326, AT1G21670, AT1G21800, AT1G22000, AT1G22100, AT1G22403, AT1G23070, AT1G23200, AT1G24095, AT1G26218, AT1G29680, AT1G29710, AT1G32385, AT1G33250, AT1G33970,
AT1G45238, AT1G47578, AT1G49700, AT1G52660, AT1G53340, AT1G53345, AT1G54500, AT1G54860, AT1G54870, AT1G55450, AT1G55460, AT1G55675, AT1G56060, AT1G59675, AT1G60160, AT1G60730, AT1G60740, AT1G61000, AT1G61170, AT1G62120, AT1G64620, AT1G67930, AT1G67950, AT1G68430, AT1G68440,
AT1G68710, AT1G73655, AT1G75900, AT1G77932, AT1G78995, AT1G80170, AT1G80320, AT1G80510, AT1G80780, AT2G01010, AT2G01020, AT2G01021, AT2G01023, AT2G04300, AT2G08986, AT2G12462, AT2G15320, AT2G16586, AT2G18340, AT2G19260, AT2G20230, AT2G21290, AT2G21980, AT2G24300, AT2G24470,
AT2G24696, AT2G26090, AT2G27330, AT2G28105, AT2G28200, AT2G30730, AT2G31141, AT2G31150, AT2G31440, AT2G31460, AT2G32070, AT2G32640, AT2G32650, AT2G33420, AT2G33890, AT2G34030, AT2G34510, AT2G36730, AT2G39518, AT2G40350, AT2G40640, AT2G41410, AT2G42330, AT2G43371, AT2G44710,
AT2G47010, AT3G02065, AT3G03500, AT3G03870, AT3G03930, AT3G05270, AT3G06340, AT3G06630, AT3G06750, AT3G06830, AT3G08505, AT3G10260, AT3G10750, AT3G11850, AT3G12260, AT3G13140, AT3G14140, AT3G22022, AT3G22670, AT3G23850, AT3G23940, AT3G24110, AT3G26070, AT3G27550, AT3G27800,
AT3G41762, AT3G41979, AT3G43110, AT3G43500, AT3G43833, AT3G44130, AT3G44716, AT3G45390, AT3G45420, AT3G45440, AT3G46350, AT3G46760, AT3G49744, AT3G49910, AT3G51340, AT3G52220, AT3G53990, AT3G54040, AT3G54240, AT3G56200, AT3G58260, AT3G58280, AT3G58550, AT3G59320, AT3G62907,
AT3G63540, AT4G00030, AT4G01925, AT4G01985, AT4G04110, AT4G04200, AT4G04790, AT4G06490, AT4G08876, AT4G09940, AT4G11320, AT4G11670, AT4G12700, AT4G13245, AT4G14380, AT4G14520, AT4G14530, AT4G15030, AT4G17470, AT4G19090, AT4G19191, AT4G19620, AT4G19970, AT4G21240, AT4G22790,
AT4G24820, AT4G25435, AT4G26670, AT4G27580, AT4G28160, AT4G28420, AT4G28811, AT4G29410, AT4G29990, AT4G30410, AT4G31260, AT4G35430, AT4G35690, AT4G35710, AT4G38100, AT4G38120, AT4G38405, AT4G38490, AT4G38820, AT4G39140, AT4G39160, AT4G39900, AT5G01150, AT5G01170, AT5G01940,
AT5G02160, AT5G03285, AT5G03970, AT5G05200, AT5G05985, AT5G06210, AT5G06220, AT5G06440, AT5G08220, AT5G09630, AT5G10340, AT5G10990, AT5G11425, AT5G11750, AT5G13140, AT5G13410, AT5G13610, AT5G16250, AT5G16380, AT5G17580, AT5G17780, AT5G18362, AT5G22580, AT5G22875, AT5G23410,
AT5G24220, AT5G28150, AT5G33355, AT5G34870, AT5G36960, AT5G38650, AT5G38760, AT5G48690, AT5G48750, AT5G49180, AT5G49280, AT5G49448, AT5G51140, AT5G52220, AT5G54630, AT5G54880, AT5G55550, AT5G56850, AT5G57370, AT5G57535, AT5G58680, AT5G59000, AT5G59270, AT5G59480, AT5G60285,
AT5G60290, AT5G60590, AT5G61450, AT5G62280, AT5G63020, AT5G63070, AT5G65480, AT5G65840, AT5G67610, ATBFRUCT1, AtCaN2, ATL5, ATNTH1, ATS1, BBX17, BIM3, BOR4, BRCC36B, bZIP1, CAM2, CAND1, CBF2, CCR1, CEJ1, CFM3A,
CFM3B, CRK26, CRK27, CSN5B, CYP708A3, CYP71B6, CYP76C6, CYP84A4, D2HGDH, DAR3, DCP1, EDA1, ELF9, ELI3-2, EMB2786, EMB2813, ENOC, ENODL14, EXO70H6, EXPA20, Fes1C, FEZ, FOA1, ftsh3, GAMMA CA1,
GAPA-2, GER3, GG1, GlcNAc1pUT1, GRF9, GRXC1, GXM3, HAOX1, HAT3.1, HCEF1, HEC1, HSP17.6A, IAA34, IDH-V, KIN1, KIN2, KUP11, LAZ1, LpxA, LpxK, LSM1A, LTI65, MAKR2, MED22B, MEE51,
MFDX2, MIPS3, MIR158a, MSRB4, MYB105, MYB34, NAC019, NAC076, NAD-ME1, NHD1, NMNAT, OBP4, OPT3, PAB5, PAC, PAP2, PDE340, PDF1.2, PERK8, PEX19-1, PLP6, PnsB5, PP2-B7, PRK1, PRMT3,
PSAG, RAPTOR2, RDM1, RTE1, SAUR21, SAUR27, SAUR28, SCPL19, SEX4, SHN1, SHOC1, SIGA, SKIP6, SPL4, STP9, STR16, SUS4, SYP112, TBL27, TBL43, TCX2, TET14, UBP2, UGT76D1, UMAMIT37,
UPF3, UTR2, VHA-A3, VPS20.2, VRN1, WAKL2, WCRKC2, WLIM2a, WOX13, WRKY31, XBAT31, XCP2, XLG1, XTH12, YSL5, YSL8, ZPR2
